piccolo histone acetyltransferase complex
Drosophila melanogaster, Gene Ontology annotations

A heterotrimeric H4/H2A histone acetyltransferase complex with a substrate preference of chromatin over free histones. It contains a subset of the proteins found in the larger NuA4 histone acetyltransferase complex; for example, the S. cerevisiae complex contains Esa1p, Yng2p, and Epl1p.

Identifier: GO:0032777
Parent terms: is a protein-containing complex
Aspect: cellular component
Evidence codes: IBA biological aspect of ancestor

Genes annotated directly (1):
- E(Pc) (Enhancer of Polycomb): part of, IBA
